Organism: Homo sapiens
Source: miEAA, NPInter mature

microRNAs (7):
hsa-miR-665, hsa-miR-106b-3p, hsa-miR-93-3p, hsa-miR-526b-3p, hsa-miR-519d-3p, hsa-miR-20b-3p, hsa-miR-106a-3p

microRNA set: TMEM161B-AS1
